Organism: Homo sapiens
Source: miEAA, miRBase Seed family mature

microRNAs (1):
- hsa-miR-1909-5p

microRNA set: GAGUGCC
